Set: Aplastic Clavicle
Species: Homo sapiens
Database: Harmonizome dataset DisGeNET Gene-Phenotype Associations
Link: https://www.disgenet.org/browser/0/1/0/C1857665
Set type: phenotype
Association: gene-phenotype associations curated from genetic association studies
Measurement: genetic association by data aggregation from genome-wide association and other genetic association studies

Genes (18):
- ORC1 (origin recognition complex subunit 1)
- GMNN (geminin DNA replication inhibitor)
- LMNA (lamin A/C)
- CDT1 (chromatin licensing and DNA replication factor 1)
- PTDSS1 (phosphatidylserine synthase 1)
- ATP7A (ATPase copper transporting alpha)
- RUNX2 (RUNX family transcription factor 2)
- FIG4 (FIG4 phosphoinositide 5-phosphatase)
- ORC6 (origin recognition complex subunit 6)
- CDC6 (cell division cycle 6)
- PIGL (phosphatidylinositol glycan anchor biosynthesis class L)
- SALL4 (spalt like transcription factor 4)
- PTH1R (parathyroid hormone 1 receptor)
- ORC4 (origin recognition complex subunit 4)
- KIAA0586 (KIAA0586)
- CDC45 (cell division cycle 45)
- ZMPSTE24 (zinc metallopeptidase STE24)
- TRPV4 (transient receptor potential cation channel subfamily V member 4)
